Organism: Danio rerio
Source: FishEnrichr library Anatomy GeneRIF Predicted zscore
Set type: genes predicted for the term from their co-expression with genes already linked to it

Genes (47):
- net1 (neuroepithelial cell transforming 1)
- lum (lumican)
- crabp2a (cellular retinoic acid binding protein 2, a)
- prdm5 (PR domain containing 5)
- itga8 (integrin subunit alpha 8)
- adgrg6 (adhesion G protein-coupled receptor G6)
- vcanb (versican b)
- pdgfra (platelet-derived growth factor receptor, alpha polypeptide)
- fras1 (Fraser extracellular matrix complex subunit 1)
- cav1 (caveolin 1)
- dlx3b (distal-less homeobox 3b)
- and1 (actinodin1)
- itgb1a (integrin subunit beta 1a)
- hey1 (hes related family bHLH transcription factor with YRPW motif 1)
- mdka (midkine a)
- sulf1 (sulfatase 1)
- fzd2 (frizzled class receptor 2)
- cdh11 (cadherin 11, type 2, OB-cadherin (osteoblast))
- bmp2a (bone morphogenetic protein 2a)
- col12a1a (collagen, type XII, alpha 1a)
- prrx1b (paired related homeobox 1b)
- mmp2 (matrix metallopeptidase 2)
- srgap2 (SLIT-ROBO Rho GTPase activating protein 2)
- angptl2b (angiopoietin like 2b)
- gli2a (GLI family zinc finger 2a)
- egfl6 (EGF like domain multiple 6)
- twist2 (twist2)
- dlx5a (distal-less homeobox 5a)
- loxl3b (lysyl oxidase like 3b)
- klf6a (KLF transcription factor 6a)
- cdon (cell adhesion associated, oncogene regulated)
- col4a6 (collagen, type IV, alpha 6)
- fbln1 (fibulin 1)
- sox9a (SRY-box transcription factor 9a)
- wnt5b (wingless-type MMTV integration site family, member 5b)
- twist3 (twist3)
- col4a5 (collagen type IV alpha 5 chain)
- and2 (actinodin2)
- pax9 (paired box 9)
- boc (BOC cell adhesion associated, oncogene regulated)
- fgfrl1b (fibroblast growth factor receptor like 1b)
- fgfr2 (fibroblast growth factor receptor 2)
- sparc (secreted protein, acidic, cysteine-rich (osteonectin))
- hapln1a (hyaluronan and proteoglycan link protein 1a)
- wls (Wnt ligand secretion mediator)
- yap1 (Yes1 associated transcriptional regulator)
- hmcn2 (hemicentin 2)

Set: tendon cell
